GO term: signal release
Species: Canis lupus familiaris
Database: Gene Ontology annotations
Description: The process in which a signal is secreted or discharged into the extracellular medium from a cellular source.
Identifier: GO:0023061
Synonyms: signal secretion
Parent terms: is a secretion by cell; part of cell-cell signaling
Child terms with annotated genes: serotonin secretion (3); renin secretion into blood stream (1); prostaglandin secretion (2); hormone secretion (23); Wnt protein secretion (2); signal release from synapse (51)
Aspect: biological process
Evidence codes: IEA electronic annotation

Genes annotated directly (1):
- ABCA1 (ATP binding cassette subfamily A member 1): involved in, IEA

Further genes annotated to more specific terms (78):
- RIMS2 (regulating synaptic membrane exocytosis 2)
- SYT5 (synaptotagmin 5)
- SNAP47 (synaptosome associated protein 47)
- LIN7B (lin-7 homolog B, crumbs cell polarity complex component)
- WLS (Wnt ligand secretion mediator)
- HNF1A (HNF1 homeobox A)
- DOC2B (double C2 domain beta)
- CPLX3 (complexin 3)
- STX1B (syntaxin 1B)
- LIN7C (lin-7 homolog C, crumbs cell polarity complex component)
- SYK (spleen associated tyrosine kinase)
- NOS2 (nitric oxide synthase 2)
- SYT11 (synaptotagmin 11)
- HNF1B (HNF1 homeobox B)
- LEP (leptin)
- CPLX1 (complexin 1)
- FFAR4 (free fatty acid receptor 4)
- SYN3 (synapsin III)
- CPLX4 (complexin 4)
- STX19 (syntaxin 19)
- SYT1 (synaptotagmin 1)
- STXBP3 (syntaxin binding protein 3)
- STX11 (syntaxin 11)
- SNAP25 (synaptosome associated protein 25)
- NAPA (NSF attachment protein alpha)
- KCNQ1 (potassium voltage-gated channel subfamily Q member 1)
- RPH3AL (rabphilin 3A like (without C2 domains))
- SYT4 (synaptotagmin 4)
- SNAPIN (SNAP associated protein)
- VIP (vasoactive intestinal peptide)
- EDNRB (endothelin receptor type B)
- UNC13A (unc-13 homolog A)
- MAFA (MAF bZIP transcription factor A)
- SLC18A2 (solute carrier family 18 member A2)
- RAB3A (RAB3A, member RAS oncogene family)
- SYT7 (synaptotagmin 7)
- A0A8I3NAH0
- FCER1G (Fc epsilon receptor Ig)
- CADPS (calcium dependent secretion activator)
- SYN1 (synapsin I)
- SYN2 (synapsin II)
- A0A8I3NW76
- OTOF (otoferlin)
- A0A8I3NNM4
- A0A8I3RTL1
- STX2 (syntaxin 2)
- EXOC3L1 (exocyst complex component 3 like 1)
- RAB1A (RAB1A, member RAS oncogene family)
- RIMS4 (regulating synaptic membrane exocytosis 4)
- RAB11FIP2 (RAB11 family interacting protein 2)
- PORCN (porcupine O-acyltransferase)
- NIBAN2 (niban apoptosis regulator 2)
- RIMS3 (regulating synaptic membrane exocytosis 3)
- SNAP29 (synaptosome associated protein 29)
- SNAP23 (synaptosome associated protein 23)
- CADPS2 (calcium dependent secretion activator 2)
- WNK4 (WNK lysine deficient protein kinase 4)
- SYT2 (synaptotagmin 2)
- EDN1 (endothelin 1)
- GHRH (growth hormone releasing hormone)
- SYT8 (synaptotagmin 8)
- PTPRN (protein tyrosine phosphatase receptor type N)
- STXBP2 (syntaxin binding protein 2)
- SLC30A8 (solute carrier family 30 member 8)
- INHBA (inhibin subunit beta A)
- SV2A (synaptic vesicle glycoprotein 2A)
- UNC13B (unc-13 homolog B)
- UNC13C (unc-13 homolog C)
- RIMS1 (regulating synaptic membrane exocytosis 1)
- SNCA (synuclein alpha)
- LIN7A (lin-7 homolog A, crumbs cell polarity complex component)
- PPFIA3 (PTPRF interacting protein alpha 3)
- CPLX2 (complexin 2)
- RPH3A (rabphilin 3A)
- SYT13 (synaptotagmin 13)
- PRKACA (protein kinase cAMP-activated catalytic subunit alpha)
- DOC2A (double C2 domain alpha)
- SYT12 (synaptotagmin 12)
